Organism: Bos taurus
Source: Gene Ontology annotations
Aspect: molecular function
Evidence codes: IEA electronic annotation

Genes annotated directly (1):
- OCRL (OCRL inositol polyphosphate-5-phosphatase): enables, IEA

Further genes annotated to more specific terms (20):
INPP5B, MTMR14, PTEN, FIG4, MTMR3, MTMR4, MTMR2, INPP4B, PIP4P1, SYNJ2, PTPRQ, INPP5E, SYNJ1, INPP5J, MTMR6, PIP4P2, INPP5K, MTMR8, INPP4A, MTM1

GO term: phosphatidylinositol bisphosphate phosphatase activity
Catalysis of the reaction: 1-phosphatidyl-1D-myo-inositol bisphosphate + H2O = phosphatidylinositol phosphate + phosphate.
Identifier: GO:0034593
Synonyms: phosphatidyl-inositol-bisphosphate phosphatase activity
Parent terms: is a phosphatidylinositol phosphate phosphatase activity
Child terms with annotated genes: phosphatidylinositol-3,4-bisphosphate phosphatase activity (3); phosphatidylinositol-3,5-bisphosphate phosphatase activity (11); phosphatidylinositol-4,5-bisphosphate phosphatase activity (9)
